GO term: negative regulation of mast cell degranulation
Species: Macaca mulatta
Database: Gene Ontology annotations
Description: Any process that stops, prevents, or reduces the rate of mast cell degranulation.
Identifier: GO:0043305
Synonyms: down regulation of mast cell degranulation; down-regulation of mast cell degranulation; downregulation of mast cell degranulation; negative regulation of mast cell granule exocytosis
Parent terms: is a negative regulation of myeloid leukocyte mediated immunity; is a negative regulation of leukocyte degranulation; is a regulation of mast cell degranulation
Regulates: negatively regulates mast cell degranulation
Aspect: biological process
Evidence codes: IEA electronic annotation

Genes annotated directly (2):
- CD300A (CD300a molecule): involved in, IEA
- CD84 (CD84 molecule): involved in, IEA
